Organism: Homo sapiens
Source: Harmonizome dataset HMDB Metabolites of Enzymes
Set type: metabolite
Association: protein-metabolite associations by manual literature curation
Measurement: association by literature curation

Genes (34):
- APOA1 (apolipoprotein A1)
- APOA4 (apolipoprotein A4)
- APOA5 (apolipoprotein A5)
- APOB (apolipoprotein B)
- APOC3 (apolipoprotein C3)
- APOE (apolipoprotein E)
- CD36 (CD36 molecule (CD36 blood group))
- CEL (carboxyl ester lipase)
- CES1 (carboxylesterase 1)
- CETP (cholesteryl ester transfer protein)
- CPT1A (carnitine palmitoyltransferase 1A)
- CPT1B (carnitine palmitoyltransferase 1B)
- CPT2 (carnitine palmitoyltransferase 2)
- DGAT1 (diacylglycerol O-acyltransferase 1)
- DGAT2 (diacylglycerol O-acyltransferase 2)
- LIPA (lipase A, lysosomal acid type)
- LIPC (lipase C, hepatic type)
- LIPE (lipase E, hormone sensitive type)
- LIPF (lipase F, gastric type)
- LIPG (lipase G, endothelial type)
- LPL (lipoprotein lipase)
- MGLL (monoglyceride lipase)
- MOGAT1 (monoacylglycerol O-acyltransferase 1)
- MOGAT2 (monoacylglycerol O-acyltransferase 2)
- MOGAT3 (monoacylglycerol O-acyltransferase 3)
- MTTP (microsomal triglyceride transfer protein)
- P4HB (prolyl 4-hydroxylase subunit beta)
- PLB1 (phospholipase B1)
- PNLIP (pancreatic lipase)
- PNLIPRP1 (pancreatic lipase related protein 1)
- PNLIPRP2 (pancreatic lipase related protein 2 (gene/pseudogene))
- PNPLA3 (patatin like domain 3, 1-acylglycerol-3-phosphate O-acyltransferase)
- PNPLA4 (patatin like domain 4, phospholipase and triacylglycerol lipase)
- SLC27A1 (solute carrier family 27 member 1)

Gene list: TG(15:0/20:3n6/18:2(9Z,12Z))
Link: http://www.hmdb.ca/metabolites/HMDB43496
